blastodisc
Danio rerio, FishEnrichr library Phenotype GeneRIF Predicted zscore

Set type: genes predicted for the term from their co-expression with genes already linked to it

Genes (66):
- ahctf1 (AT-hook containing transcription factor 1)
- ajuba (ajuba LIM protein)
- akt2 (AKT serine/threonine kinase 2)
- aspm (assembly factor for spindle microtubules)
- aurka (aurora kinase A)
- bmb (brambleberry)
- bmp15 (bone morphogenetic protein 15)
- brca2 (BRCA2 DNA repair associated)
- buc (bucky ball)
- ca15b (carbonic anhydrase 15b)
- caprin2 (caprin family member 2)
- cdh1 (cadherin 1, type 1, E-cadherin (epithelial))
- cdk2 (cyclin dependent kinase 2)
- cemip2 (cell migration inducing hyaluronidase 2)
- cnp (2',3'-cyclic nucleotide 3' phosphodiesterase)
- creb3l2 (cAMP responsive element binding protein 3 like 2)
- csnk1da (casein kinase 1, delta a)
- ctnna1 (catenin alpha 1)
- cyp11a1.1 (cytochrome P450 family 11 subfamily A member 1, tandem duplicate 1)
- dazl (deleted in azoospermia like)
- dnmt1 (DNA methyltransferase 1)
- dtl (denticleless E3 ubiquitin protein ligase adapter)
- ehd1b (EH domain containing 1b)
- enc3 (ectodermal-neural cortex 3)
- eomesa (eomesodermin homolog a)
- epcam (epithelial cell adhesion molecule)
- ephb4b (eph receptor B4b)
- fgfr1a (fibroblast growth factor receptor 1a)
- flii (FLII actin remodeling protein)
- gba2 (glucosylceramidase beta 2)
- hells (helicase, lymphoid specific)
- hmmr (hyaluronan mediated motility receptor)
- irag2 (inositol 1,4,5-triphosphate receptor associated 2)
- itpr3 (inositol 1,4,5-trisphosphate receptor, type 3)
- jmjd6 (jumonji domain containing 6, arginine demethylase and lysine hydroxylase)
- kif11 (kinesin family member 11)
- lnx2b (ligand of numb-protein X 2b)
- myh9a (myosin, heavy chain 9a, non-muscle)
- mylipa (myosin regulatory light chain interacting protein a)
- ncapd2 (non-SMC condensin I complex, subunit D2)
- ncaph (non-SMC condensin I complex, subunit H)
- nus1 (NUS1 dehydrodolichyl diphosphate synthase subunit)
- pak4 (p21 protein (Cdc42/Rac)-activated kinase 4)
- pard6gb (par-6 family cell polarity regulator gamma b)
- plk1 (polo-like kinase 1 (Drosophila))
- plxnb2a.1 (plexin b2a, tandem duplicate 1)
- prmt6 (protein arginine methyltransferase 6)
- rab11a (RAB11a, member RAS oncogene family)
- rab8a (RAB8A, member RAS oncogene family)
- racgap1 (Rac GTPase activating protein 1)
- rarab (retinoic acid receptor, alpha b)
- rbpja (recombination signal binding protein for immunoglobulin kappa J region a)
- rock2a (rho-associated, coiled-coil containing protein kinase 2a)
- rrm2 (ribonucleotide reductase M2 polypeptide)
- rtn4a (reticulon 4a)
- sass6 (SAS-6 centriolar assembly protein)
- slc25a25a (solute carrier family 25 member 25a)
- smad2 (SMAD family member 2)
- sox19b (SRY-box transcription factor 19b)
- st14a (ST14 transmembrane serine protease matriptase a)
- tbp (TATA box binding protein)
- tjp2b (tight junction protein 2b (zona occludens 2))
- tjp3 (tight junction protein 3)
- tnpo2a (transportin 2a)
- top2a (DNA topoisomerase II alpha)
- unga (uracil DNA glycosylase a)
